Guanosine monophosphate (HMDB01397)
Homo sapiens, Enrichr library HMDB Metabolites

Set type: enzymes and proteins linked to a metabolite
Resource: http://www.hmdb.ca/downloads

Genes (49):
NT5C1A, HPRT1, APRT, PDE2A, PDE10A2, NPR1, PDE6A, PDE1B, GMPR, PDE1C, PDE5A, PDE3A, PDE10A, NT5C1B, ENTPD8, PDE6D, PDE6G, PDE4C, PDE6H, PDE1A, PDE8B, PDE7B, PDE4B, PDE11A, ENTPD5,
ENTPD4, PDE6C, PDE4D, NPR2, NT5C, PDE8A, GMPS, PDE4A, GUK1, CNGA3, ENTPD1, GUCY2C, NT5M, NT5C2, PDE6B, NT5C3A, ENTPD3, PDE9A, ITPA, DKFZP761J1915, CANT1, GMPR2, NUDT2, PDE3B
